Organism: Bos taurus
Source: Gene Ontology annotations
Aspect: biological process
Evidence codes: ISS sequence or structural similarity

Genes annotated directly (1):
- CYRIB (CYFIP related Rac1 interactor B): involved in, ISS

GO term: positive regulation of memory T cell activation
Any process that activates or increases the frequency, rate or extent of memory T cell activation.
Identifier: GO:2000568
Parent terms: is a positive regulation of T cell activation; is a regulation of memory T cell activation
Regulates: positively regulates memory T cell activation
